# FAM166A

Organism: Homo sapiens
Source: miEAA, NPInter mature

microRNAs (6):
- hsa-miR-628-3p
- hsa-miR-600
- hsa-miR-33b-3p
- hsa-miR-4325
- hsa-miR-339-3p
- hsa-miR-4302
